GO term: mitotic checkpoint complex
Species: Rattus norvegicus
Database: Gene Ontology annotations
Description: A multiprotein complex that functions as a mitotic checkpoint inhibitor of the anaphase-promoting complex/cyclosome (APC/C). In budding yeast this complex consists of Mad2p, Mad3p, Bub3p and Cdc20p, and in mammalian cells it consists of MAD2, BUBR1, BUB3, and CDC20.
Identifier: GO:0033597
Synonyms: MCC
Parent terms: is a nuclear protein-containing complex
Aspect: cellular component
Evidence codes: IEA electronic annotation; ISO sequence orthology

Genes annotated directly (4):
- Bub3 (BUB3 mitotic checkpoint protein): part of, ISO
- Cdc20 (cell division cycle 20): part of, IEA; ISO
- Mad2l1 (mitotic arrest deficient 2 like 1): part of, ISO
- Bub1b (BUB1 mitotic checkpoint serine/threonine kinase B): part of, IEA; ISO
